microRNA set: Smc1a
Species: Mus musculus
Database: miEAA, TransmiR Transcription factors precursor

microRNAs (338):
mmu-let-7a-2, mmu-let-7i, mmu-mir-100, mmu-mir-101a, mmu-mir-101c, mmu-mir-103-2, mmu-mir-1190, mmu-mir-1199, mmu-mir-12178, mmu-mir-12180, mmu-mir-12181, mmu-mir-12182, mmu-mir-12184, mmu-mir-12192, mmu-mir-12193, mmu-mir-12196, mmu-mir-12200, mmu-mir-12201, mmu-mir-124b, mmu-mir-125b-1, mmu-mir-126b, mmu-mir-128-1, mmu-mir-128-2, mmu-mir-129-1, mmu-mir-129-2,
mmu-mir-1306, mmu-mir-132, mmu-mir-136, mmu-mir-139, mmu-mir-142b, mmu-mir-143, mmu-mir-145a, mmu-mir-146b, mmu-mir-147, mmu-mir-148b, mmu-mir-1668, mmu-mir-17, mmu-mir-1839, mmu-mir-185, mmu-mir-186, mmu-mir-187, mmu-mir-1893, mmu-mir-1896, mmu-mir-1897, mmu-mir-18a, mmu-mir-1902, mmu-mir-1904, mmu-mir-1906-1, mmu-mir-191, mmu-mir-192,
mmu-mir-1927, mmu-mir-1928, mmu-mir-1930, mmu-mir-1931, mmu-mir-1936, mmu-mir-193a, mmu-mir-193b, mmu-mir-194-2, mmu-mir-1942, mmu-mir-1943, mmu-mir-1945, mmu-mir-195a, mmu-mir-1962, mmu-mir-1963, mmu-mir-1966, mmu-mir-1967, mmu-mir-196a-2, mmu-mir-1970c, mmu-mir-1981, mmu-mir-1982, mmu-mir-19a, mmu-mir-19b-1, mmu-mir-204, mmu-mir-20a, mmu-mir-211,
mmu-mir-212, mmu-mir-218-1, mmu-mir-218-2, mmu-mir-21c, mmu-mir-23b, mmu-mir-24-1, mmu-mir-26a-1, mmu-mir-26b, mmu-mir-27b, mmu-mir-2861, mmu-mir-28a, mmu-mir-28c, mmu-mir-290b, mmu-mir-292b, mmu-mir-3060, mmu-mir-3061, mmu-mir-3065, mmu-mir-3071, mmu-mir-3073b, mmu-mir-3074-2, mmu-mir-3075, mmu-mir-3084-1, mmu-mir-3086, mmu-mir-3087, mmu-mir-3092,
mmu-mir-3093, mmu-mir-3099, mmu-mir-30c-2, mmu-mir-30d, mmu-mir-3102, mmu-mir-3103, mmu-mir-3108, mmu-mir-32, mmu-mir-330, mmu-mir-331, mmu-mir-339, mmu-mir-342, mmu-mir-344d-1, mmu-mir-344d-2, mmu-mir-344i, mmu-mir-345, mmu-mir-3473c, mmu-mir-3473e, mmu-mir-3473f, mmu-mir-3473g, mmu-mir-350, mmu-mir-3569, mmu-mir-3618, mmu-mir-374b, mmu-mir-3960,
mmu-mir-3962, mmu-mir-3968, mmu-mir-3971, mmu-mir-421, mmu-mir-425, mmu-mir-432, mmu-mir-434, mmu-mir-449a, mmu-mir-449b, mmu-mir-449c, mmu-mir-455, mmu-mir-466f-4, mmu-mir-466i, mmu-mir-491, mmu-mir-497a, mmu-mir-497b, mmu-mir-499, mmu-mir-5098, mmu-mir-5100, mmu-mir-5104b, mmu-mir-5112, mmu-mir-5113, mmu-mir-5121, mmu-mir-5122, mmu-mir-5123,
mmu-mir-5124a, mmu-mir-5128, mmu-mir-5132, mmu-mir-5133, mmu-mir-5618, mmu-mir-5619, mmu-mir-5620, mmu-mir-5622, mmu-mir-5709, mmu-mir-582, mmu-mir-592, mmu-mir-615, mmu-mir-6236, mmu-mir-6346, mmu-mir-6348, mmu-mir-6352, mmu-mir-6353, mmu-mir-6372, mmu-mir-6374, mmu-mir-6376, mmu-mir-6385, mmu-mir-6387, mmu-mir-6391, mmu-mir-6399, mmu-mir-6403,
mmu-mir-6405, mmu-mir-6409, mmu-mir-6414, mmu-mir-6416, mmu-mir-6418, mmu-mir-6481, mmu-mir-6516, mmu-mir-6537, mmu-mir-6538, mmu-mir-6539, mmu-mir-6541, mmu-mir-6546, mmu-mir-669n, mmu-mir-671, mmu-mir-674, mmu-mir-6769b, mmu-mir-688, mmu-mir-6897, mmu-mir-6898, mmu-mir-6899, mmu-mir-6904, mmu-mir-6905, mmu-mir-6907, mmu-mir-6914, mmu-mir-6915,
mmu-mir-6916, mmu-mir-6917, mmu-mir-6919, mmu-mir-6920, mmu-mir-6921, mmu-mir-6922, mmu-mir-6924, mmu-mir-6925, mmu-mir-6926, mmu-mir-6930, mmu-mir-6931, mmu-mir-6932, mmu-mir-6936, mmu-mir-6938, mmu-mir-6939, mmu-mir-694, mmu-mir-6945, mmu-mir-6950, mmu-mir-6951, mmu-mir-6952, mmu-mir-6956, mmu-mir-6957, mmu-mir-6958, mmu-mir-6962, mmu-mir-6963,
mmu-mir-6964, mmu-mir-6965, mmu-mir-6966, mmu-mir-6967-1, mmu-mir-6967-2, mmu-mir-6968, mmu-mir-697, mmu-mir-6970, mmu-mir-6971, mmu-mir-6973a, mmu-mir-6977, mmu-mir-6978, mmu-mir-6979, mmu-mir-6986, mmu-mir-6988, mmu-mir-6989, mmu-mir-6991, mmu-mir-6993, mmu-mir-6995, mmu-mir-6996, mmu-mir-6999, mmu-mir-7001, mmu-mir-7005, mmu-mir-7008, mmu-mir-701,
mmu-mir-7011, mmu-mir-7012, mmu-mir-7015, mmu-mir-7016, mmu-mir-7019, mmu-mir-7020, mmu-mir-7022, mmu-mir-7023, mmu-mir-7024, mmu-mir-7025, mmu-mir-7026, mmu-mir-7028, mmu-mir-7032, mmu-mir-7035, mmu-mir-7037, mmu-mir-7039, mmu-mir-7044, mmu-mir-7048, mmu-mir-7049, mmu-mir-7051, mmu-mir-7053, mmu-mir-7055, mmu-mir-7057, mmu-mir-7058, mmu-mir-7059,
mmu-mir-706, mmu-mir-7062, mmu-mir-7065, mmu-mir-7066, mmu-mir-7067, mmu-mir-7068, mmu-mir-7069, mmu-mir-7075, mmu-mir-7079, mmu-mir-7080, mmu-mir-7081, mmu-mir-7084, mmu-mir-7088, mmu-mir-709, mmu-mir-7090, mmu-mir-7115, mmu-mir-7117, mmu-mir-718, mmu-mir-719, mmu-mir-721, mmu-mir-7218, mmu-mir-7223, mmu-mir-7226, mmu-mir-7227, mmu-mir-7233,
mmu-mir-7235, mmu-mir-7237, mmu-mir-7243, mmu-mir-759, mmu-mir-760, mmu-mir-762, mmu-mir-7653, mmu-mir-7658, mmu-mir-7661, mmu-mir-7665, mmu-mir-7671, mmu-mir-7674, mmu-mir-7676-2, mmu-mir-7677, mmu-mir-7678, mmu-mir-7681, mmu-mir-7687, mmu-mir-770, mmu-mir-7b, mmu-mir-8093, mmu-mir-8097, mmu-mir-8098, mmu-mir-8099-1, mmu-mir-8100, mmu-mir-8104,
mmu-mir-8105, mmu-mir-8107, mmu-mir-8109, mmu-mir-8112, mmu-mir-8114, mmu-mir-8116, mmu-mir-8119, mmu-mir-8120, mmu-mir-9-1, mmu-mir-9-3, mmu-mir-92a-1, mmu-mir-92b, mmu-mir-935
